Organism: Schizosaccharomyces pombe
Source: PomBase single-locus phenotype annotations

Genes whose perturbation gives this phenotype (2):
- sfh1 (RSC complex subunit Sfh1): sfh1-13 (amino_acid_mutation, Not assayed or wild type, cell growth assay) PMID:36200823
- snf21 (RSC-type complex ATPase Snf21): snf21-36 (amino_acid_mutation, Not assayed or wild type, cell growth assay) PMID:36200823

Phenotype: ectopic CENP-A containing chromatin assembly at pericentromeric heterochromatin
A cellular process phenotype observed in the vegetative growth phase of the life cycle in which chromatin containing the histone H3 variant CenH3 (also called CENP-A; Cnp1 in S. pombe) are assembled in the pericentromeric heterochromatin. CENP-A-containing nucleosomes are normally assembled into chromatin at the centromeres, encompassing the central core and centromeric inner repeat regions.
Identifier: FYPO:0008035
Synonyms: CENP-A containing nucleosome speading into pericentromeric heterochromatin; ectopic CENP-A containing nucleosome assembly at pericentromeric heterochromatin
Parent terms: is a ectopic CENP-A containing chromatin assembly
